EGFR T790M/L858R-IN-2
Homo sapiens, Probes & Drugs

Targets (4):
- EGFR (epidermal growth factor receptor): biochemical pActivity 8.46
- SLK (STE20 like kinase): biochemical pActivity 6.05
- SRC (SRC proto-oncogene, non-receptor tyrosine kinase): biochemical pActivity 6.22
- TEC (tec protein tyrosine kinase): biochemical pActivity 6.29
